Organism: Mus musculus
Source: miEAA, miRBase Seed family mature

microRNAs (1):
- mmu-miR-3086-3p

microRNA set: CCAAUGA
